Organism: Homo sapiens
Source: Harmonizome dataset GO Biological Process Annotations 2015
Set type: biological process

Genes (38):
ACVRL1 ADM ADORA2A AVPR1A BDKRB2 C3AR1 CHD7 COL4A3 CXCL10 CXCL12 CYB5R3 DLL4 E2F4 EDN3 ELN EPB41 EPO F5 FLI1 GUCY1A1 GUCY1B1 HCN4 HOXB2 HTR7 MEOX2
MTHFR MYOF NFE2 NPY OLR1 PLN RCAN1 SERPING1 STAT1 TBC1D8 TBX20 UTS2R XCL2

Set: blood circulation
The flow of blood through the body of an animal, enabling the transport of nutrients to the tissues and the removal of waste products. (Gene Ontology, GO_0008015)
Link: http://amigo.geneontology.org/amigo/term/GO:0008015
